# neutral L-amino acid:sodium:chloride symporter activity

Organism: Canis lupus familiaris
Source: Gene Ontology annotations
Aspect: molecular function
Evidence codes: IEA electronic annotation

Enables the transfer of a solute or solutes from one side of a membrane to the other according to the reaction: neutral L-amino acid(out) + Na+(out) + Cl-(out) = neutral L-amino acid(in) + Na+(in)+ Cl-(in).

Genes annotated directly (1):
- SLC6A18 (solute carrier family 6 member 18): enables, IEA

Identifier: GO:0140931
Synonyms: neutral amino acid:sodium:chloride symporter activity
Parent terms: is a amino acid:sodium symporter activity; is a neutral L-amino acid transmembrane transporter activity; is a sodium:chloride symporter activity
